Relations of Homo sapiens XKR6 in curated interaction databases, through Pathway Commons

XKR6 interacts with ELAVL1 (BioGRID) [PMID 19322201]; RETSAT (BioGRID) [PMID 33961781]; SLC27A3 (BioGRID) [PMID 33961781]; THEM6 (BioGRID) [PMID 33961781]; UBAC2 (BioGRID) [PMID 33961781]; VIM (IntAct/BioGRID) [PMID 30021884].